Human gammaherpesvirus 4 BCRF1 protein precursor (gene: BCRF1)
Homo sapiens, Enrichr library Virus-Host PPI P-HIPSTer 2020

Set type: human proteins that interact, or are predicted to interact, with a virus or viral protein
Resource: http://phipster.org/

Genes (20):
- ACTN1 (actinin alpha 1)
- APC (APC regulator of Wnt signaling pathway)
- APP (amyloid beta precursor protein)
- BAG3 (BAG cochaperone 3)
- FN1 (fibronectin 1)
- GRB2 (growth factor receptor bound protein 2)
- HSPA5 (heat shock protein family A (Hsp70) member 5)
- HSPA8 (heat shock protein family A (Hsp70) member 8)
- IL10RA (interleukin 10 receptor subunit alpha)
- PIK3R1 (phosphoinositide-3-kinase regulatory subunit 1)
- SFN (stratifin)
- SRC (SRC proto-oncogene, non-receptor tyrosine kinase)
- STAT1 (signal transducer and activator of transcription 1)
- STAT3 (signal transducer and activator of transcription 3)
- YWHAB (tyrosine 3-monooxygenase/tryptophan 5-monooxygenase activation protein beta)
- YWHAE (tyrosine 3-monooxygenase/tryptophan 5-monooxygenase activation protein epsilon)
- YWHAG (tyrosine 3-monooxygenase/tryptophan 5-monooxygenase activation protein gamma)
- YWHAH (tyrosine 3-monooxygenase/tryptophan 5-monooxygenase activation protein eta)
- YWHAQ (tyrosine 3-monooxygenase/tryptophan 5-monooxygenase activation protein theta)
- YWHAZ (tyrosine 3-monooxygenase/tryptophan 5-monooxygenase activation protein zeta)
